Organism: Rattus norvegicus
Source: Alliance of Genome Resources disease annotations
Evidence codes: IEA electronic annotation

Associated genes (1):
- Suox: implicated via orthology, IEA based on SUOX (Hsa), shop (Dme)

Disease: isolated sulfite oxidase deficiency
An inherited metabolic disorder characterized by increased sulfite in the urine with markedly decreased inorganic sulfate excretion and resulting in variable phenotypes ranging from severe early onset disease to late-onset, milder disease that has material basis in homozygous or compound heterozygous mutation in SUOX on 12q13.2.
Identifier: DOID:0111270
Synonyms: sulfite oxidase deficiency; sulfocysteinuria; SUOX-RELATED DISORDER
Parent terms: is a autosomal recessive disease; is a amino acid metabolic disorder
